# aurka

Organism: Homo sapiens
Source: Harmonizome dataset GeneRIF Biological Term Annotations
Set type: biological term
Association: gene-biological term associations from literature-supported statements describing functions of genes
Measurement: association by literature curation

aurora kinase A. The protein encoded by this gene is a cell cycle-regulated kinase that appears to be involved in microtubule formation and/or stabilization at the spindle pole during chromosome segregation. The encoded protein is found at the centrosome in interphase cells and at the spindle poles in mitosis. This gene may play a role in tumor development and progression. A processed pseudogene of this gene has been found on chromosome 1, and an unprocessed pseudogene has been found on chromosome 10. Multiple transcript variants encoding the same protein have been found for this gene. [provided by RefSeq, Jul 2008] (NCBI Entrez Gene Database, 6790)

Genes (32):
ABL1 AKT1 AURKA AURKB AURKC BCR BRCA1 BRCA2 BUB1 CCNE1 CDK2 CHEK2 EGFR FBXW7 FLT4 GLIPR1 HIF1A HMMR HSPA8 IKBKE MDM2 MMP2 MTDH MYCN NOTCH1
NPAT NUPR1 PDGFRB PLK1 PTK2 PTPRD TPX2
